Organism: Homo sapiens
Source: LncTarD

Positively regulated targets (1):
- NFKB1 (nuclear factor kappa B subunit 1): Sinonasal squamous cell carcinoma, interact with protein, cell proliferation(+);cell invasion(+); PMID 34256488

Regulator (lncRNA or gene): LINC02200 (long independently transcribed non-coding RNA 2200)
